Organism: Homo sapiens
Source: PANTHER Pathway, Enrichment Map gene sets

Genes (24):
GNG2 GNG8 GNG10 GNB1 ADCY2 OXT PDYN GNG3 GNB2 GNAI1 ADCY7 GNB3 GNG12 GNG4 GNAO1 GNG5 GNAI3 AVP GNGT2 GNB5 OPRK1 GNB4 GNG7 GNAI2

Pathway: untitled
Identifier: P05916
